# KLF15 (KLF transcription factor 15)

Organism: Homo sapiens
Source: ChEA3 tissue library, endocrine glands
Content: genes co-expressed with the factor in samples of this tissue

Co-expressed genes (300):
SYNE3, SIAE, RP11-51L5.7, RPL21P12, NOP53, RABGGTB, AC007229.3, HINT3, FSD2, HES7, ZNF75A, TMC5, CH17-385C13.2, NKD1, GDF7, RP11-345J4.3, RPL3, ADCY3, CIMIP6, SCAND3, CTC1, AC019097.7, CTD-2207O23.12, EEF1DP2, ZNF133,
ADORA3, ZNF638, RP11-701H24.9, TAF1D, RBMX, GNPTAB, NDUFS7, RP11-74M13.5, SP5, NOP56, SLC9C2, EEF1A1P5, TMEM45B, TRIM60P17, ACKR2, PPP1R26P1, MRPS12, CSNK2A3, RP11-98H4.1, PPP1R1AP1, AC092066.6, RP11-277E18.2, RP11-441M10.1, CDC37L1, KB-67B5.12,
C10orf62, TEX101, SKA2P1, RP11-286H14.4, RP5-877J2.1, ABC13-47656900H15.1, CTD-2535L24.2, CHST8, GCSHP3, RHOQP3, SNHG32, FAR1P1, AC010646.3, SETP5, XRCC6P3, TRO, UBAP2, DKC1, RP11-136C24.3, HERC2P10, C19orf48P, AC005154.8, SMURF2, HMGB3P24, FCGR2A,
RP11-1217F2.9, PODN, RP11-536C10.12, RAB1C, FAM187B2P, RP1-317E23.6, GTF2IP9, CCAR1, CROCCP4, CCL27, HOXB4, RASSF9, FTH1P11, CRPPA, LAMA2, GNL3, RP11-420K14.1, YIPF6, AC021106.1, CRB2, ADCY9, RP1-136J15.5, JAM3, BLTP3A, FZD4,
RP3-449O17.1, CCNL1, PRX, RPL17, RP11-1021N1.1, PA2G4P2, RP1-179P9.3, CASP12, RP1-152L7.8, JAK3, RTP4, PHB2, FASTKD4, RP13-39P12.2, TIMP4, EN2, HPSE2, COX7C, FHL5, ALPP, RP11-872D17.8, FANCD2OS, CSKMT, PGA5, PRR5,
NEK8, PROK1, TAGLN2P1, SCUBE2, OMD, NEURL1B, HCRTR1, RPL13, YIPF4, HTATSF1P2, CDC5L, HYKK, NPM1P14, UST, RPL21, NOP58, EIF4A2, EPM2A, PIGY, SYNJ2BP-COX16, RP11-618P17.4, RP11-20I23.1, RP11-444E17.6, ABCD2, WAS,
PDGFRA, RANBP1, RP13-582O9.6, PIK3R5, TMEM107, CIDEC, CYP3A4, SLC25A24, FTH1P10, AC037459.4, SYS1-DBNDD2, AGO4, HEXIM1, CHST4, IRAK3, TPTE2P2, RPL23A, MS4A4A, PCDHB10, PDE2A, KCNJ1, PDGFRL, RPSAP6, RPS3, PCDHGC4,
RP11-69H7.2, MRC1, SPPL2B, ARL2-SNX15, LCNL1, POM121L14P, RP11-565P22.6, EMG1, ZNF596, RP11-231C18.3, SVEP1, UBAP2L, CTC-454I21.3, TMEM236, PLET1, CTD-2554C21.1, C19orf44, PML, ATP5MK, AC009065.1, F8A2, DDX39B, DIXDC1, DPP9, SLC22A23,
NR1H4, RDH5, GAS1, RP11-347C12.3, AC025750.7, CTD-2319I12.10, DELEC1, DCHS1, KREMEN1, TDRD3, RPL7AP8, FBXL22, MERTK, FTH1P12, TBC1D16, RPL7AP30, CTD-2207O23.3, MTND5P2, MAPK9, RNF215, NINJ2, RP5-827C21.1, RP11-25I15.1, FBXO31, ARMC12,
RPS26P11, KCNJ8, RPL18A, MYL12AP1, EHD2, RP11-124L9.1, GAPDHP58, DLGAP2, UBBP1, RSL1D1, SAMHD1, TM2D1, CLEC4E, LDLRAD3, RP5-875O13.6, ADAM29, ACVR1C, HNRNPA3P6, BCLAF3, PTP4A2P2, ACACB, GTF2IRD2P1, TMEM70, PHF5AP1, AB019441.29,
FGF4, HEATR5A, MTCO1P42, TMEM204, RP11-83J16.1, SERPINA3, CTD-2381F24.1, RBFOX1, RP5-972B16.2, RP11-142L4.3, RP11-577N1.2, RP11-748H22.1, KRT31, AC138744.2, C14orf132, OGN, ZBTB44, RFX4, TBC1D3P4, SLC5A10, AC023491.2, HBZ, RP11-411G7.2, DBX1, RP11-212P7.1,
DPRXP5, COX18, CTD-2245F17.3, ZMYM2, RPL32, TRIM53AP, RPL23P11, ZSCAN5C, RPL10AP1, SOCS5P4, RP11-214O14.1, HMGN2P7, RP11-700P18.2, CTD-2576F9.1, EXOC5P1, LY9, RP11-557J10.3, ZCCHC24, DYNLRB1, DDX10P2, FTH1P2, AC145141.1, RP11-934B9.3, PMCHL2, CTD-2561J22.3
